Gene list: myofibril assembly (GO:0030239)
Species: Caenorhabditis elegans
Database: WormEnrichr library GO Biological Process AutoRIF Predicted zscore
Set type: genes predicted for the term from their co-expression with genes already linked to it

Genes (200):
kola-1, C15H9.9, F42C5.9, Y43E12A.2, vha-19, W06A7.2, saeg-1, C18B2.3, dlk-1, T23E7.2, ZK1321.4, cpna-1, F43B10.1, pat-2, acy-3, nrfl-1, zyx-1, F35H10.10, wdr-62, unc-36, sdha-1, kin-36, C51E3.9, egl-19, soc-2,
atf-4, nhl-1, T03G6.3, myo-2, jph-1, twk-8, aldo-1, inx-1, sem-4, rpl-11.2, F32A5.4, gsnl-1, idhg-2, pat-4, vha-20, ifa-1, spv-1, rfip-1, unc-43, sup-1, act-5, got-1.2, mup-2, ceh-18, F21C10.7,
gas-1, frm-3, snf-3, tni-1, myo-3, ifb-1, cal-5, prdh-1, C24A3.2, F38B2.4, twk-18, F49E2.2, nkb-3, F22E12.1, test-1, tnt-4, hpo-28, K09A9.6, alp-1, aqp-7, csq-1, dim-1, act-1, F07A11.4, kin-2,
ifbp-1, ZK1058.9, zig-12, mec-5, ipp-5, tmem-24, mct-4, unc-89, myo-1, T10B10.4, asb-2, T13H5.1, egl-13, cpn-3, ucr-2.2, lec-3, C14A4.12, trak-1, unc-52, vha-5, Y45F10B.13, tni-4, mca-2, vha-13, C44C10.9,
T21B6.3, gei-15, dnj-24, ketn-1, tns-1, unc-95, mlc-1, tnt-2, mrp-1, tnt-3, ncx-1, cpna-2, ifd-1, sams-1, unc-112, deb-1, F44A2.5, F36G3.1, F49E2.5, F35B12.9, cah-5, unc-96, fkh-9, C18B2.5, W05F2.4,
ifc-2, Y43F8B.1, emb-9, mlc-2, F40A3.6, kin-29, F44B9.2, F42H10.3, vha-14, T12D8.9, sorb-1, snf-11, mmad-1, unc-68, vha-12, ZC190.4, rga-5, clik-3, clik-2, F35A5.1, Y44A6D.3, sfxn-5, slc-25A10, ras-1, ucr-2.1,
D2092.4, nhr-1, fbxl-4, ifp-1, mup-4, fut-8, F41B4.1, anmt-2, C49A1.10, ptr-12, C11E4.6, ncx-2, fbl-1, vha-11, W05B5.1, C18D11.1, cah-4, tax-6, lim-9, pept-1, gyg-1, zipt-13, pqn-89, dyc-1, mxt-1,
gpd-2, ZK809.8, hsp-25, set-30, T23F2.2, lev-11, cor-1, unc-15, unc-83, vha-15, ccch-1, K11D9.3, egl-15, pat-12, F55A11.6, kvs-5, pqn-35, itx-1, T19D12.1, unc-82, pana-1, Y57G11A.4, C46G7.2, tric-1B.1, atn-1
